Organism: Homo sapiens
Source: DisGeNET, all sources
Class: Neoplastic Process

Score below 0.1, mostly text-mined (7):
TP53, ACTB, BCS1L, EGFR, MKI67, TERT, ZNF469

Disease: Breast Phyllodes Tumor
UMLS: C0238031
